# protein metabolic process

Organism: Candida tropicalis MYA-3404
Source: Gene Ontology annotations
Aspect: biological process
Further genes annotated only to more specific terms: 551
Evidence codes: IEA electronic annotation

The chemical reactions and pathways involving a protein. Includes protein modification.

Genes annotated directly (2):
- CTRG_02113 (pepsin-like aspartic protease): acts upstream of or within, IEA
- HSP104 (chaperone ATPase): acts upstream of or within, IEA

Identifier: GO:0019538
Synonyms: cellular protein metabolic process; cellular protein metabolism; protein metabolic process and modification; protein metabolism; protein metabolism and modification
Parent terms: is a macromolecule metabolic process; is a primary metabolic process
Child terms with annotated genes: translation (155); proteolysis (87); glycoprotein metabolic process (37); protein catabolic process (50); protein modification process (166); lipoprotein metabolic process (1); prosthetic group metabolic process (1); protein maturation (80); protein biosynthetic process (155); amyloid fibril formation (1)
